Osteochondrodysplasias
Homo sapiens, DisGeNET, curated associations

UMLS: C0029422
Class: Disease or Syndrome

Associated genes (19):
- TRPV4 (transient receptor potential cation channel subfamily V member 4): score 0.47; CTD; 1 papers
- COL2A1 (collagen type II alpha 1 chain): score 0.44; CTD; 1 papers
- FLNA (filamin A): score 0.44; CTD; 1 papers
- HSPG2 (heparan sulfate proteoglycan 2): score 0.41; CTD; 2 papers
- TRAPPC2 (trafficking protein particle complex subunit 2): score 0.36; CTD; 0 papers
- THRA (thyroid hormone receptor alpha): score 0.32; GENOMICS_ENGLAND; 1 papers
- COL9A1 (collagen type IX alpha 1 chain): score 0.31; CTD; 2 papers
- COL11A1 (collagen type XI alpha 1 chain): score 0.31; CTD; 1 papers
- DLL3 (delta like canonical Notch ligand 3): score 0.31; CTD; 1 papers
- SLC10A7 (solute carrier family 10 member 7): score 0.31; GENOMICS_ENGLAND; 1 papers
- BCL2 (BCL2 apoptosis regulator): score 0.30; CTD; 1 papers
- FLT1 (fms related receptor tyrosine kinase 1): score 0.30; CTD; 1 papers
- GLB1 (galactosidase beta 1): score 0.30; CTD; 1 papers
- KDR (kinase insert domain receptor): score 0.30; CTD; 1 papers
- VEGFA (vascular endothelial growth factor A): score 0.30; CTD; 1 papers
- CHST3 (carbohydrate sulfotransferase 3): score 0.30; CTD; 1 papers
- ADAMTSL2 (ADAMTS like 2): score 0.30; CTD; 1 papers
- PISD (phosphatidylserine decarboxylase): score 0.30; GENOMICS_ENGLAND; 1 papers
- SOST (sclerostin): score 0.30; CTD; 0 papers
